Organism: Homo sapiens
Source: Gene Ontology annotations
Aspect: molecular function
Evidence codes: IDA direct assay

Genes annotated directly (3):
- BLM (BLM RecQ like helicase): enables, IDA PMID:17878217
- RECQL (RecQ like helicase): enables, IDA PMID:19177149
- RECQL4 (RecQ like helicase 4): enables, IDA PMID:19177149

Further genes annotated to more specific terms (5):
SMARCAL1 SMARCA1 TP53 RAD54L ZRANB3

GO term: DNA/DNA annealing activity
An activity that facilitates the formation of a complementary double-stranded DNA molecule.
Identifier: GO:1990814
Synonyms: DNA reannealing activity
Parent terms: is a single-stranded DNA binding; is a catalytic activity, acting on DNA; is a annealing activity
Child terms with annotated genes: ATP-dependent DNA/DNA annealing activity (5)
